Organism: Homo sapiens
Source: Enrichr library PheWeb 2019
Set type: genes mapped to variants associated with a trait
Resource: http://pheweb.sph.umich.edu/

Genes (20):
- SDHAF3 (succinate dehydrogenase complex assembly factor 3)
- SMPDL3B (sphingomyelin phosphodiesterase acid like 3B)
- ERO1B (endoplasmic reticulum oxidoreductase 1 beta)
- CRP (C-reactive protein)
- ADAMTSL1 (ADAMTS like 1)
- SH3BP1 (SH3 domain binding protein 1)
- RGS8 (regulator of G protein signaling 8)
- TBL1XR1 (TBL1X/Y related 1)
- FHIT (fragile histidine triad diadenosine triphosphatase)
- RPS10 (ribosomal protein S10)
- F13A1 (coagulation factor XIII A chain)
- LHX1 (LIM homeobox 1)
- PACSIN1 (protein kinase C and casein kinase substrate in neurons 1)
- ID4 (inhibitor of DNA binding 4)
- C4orf33 (chromosome 4 open reading frame 33)
- MSRA (methionine sulfoxide reductase A)
- HSPG2 (heparan sulfate proteoglycan 2)
- EGFL6 (EGF like domain multiple 6)
- HAND2 (heart and neural crest derivatives expressed 2)
- RORA (RAR related orphan receptor A)

Gene set: Benign neoplasm of brain, cranial nerves, meninges
